# colonic cancer cell

Organism: Homo sapiens
Source: Harmonizome dataset TISSUES Curated Tissue Protein Expression Evidence Scores
Set type: tissue
Association: protein-tissue associations by integrating evidence from manual literature curation
Measurement: association by literature curation

A malignant tumour arising from the inner wall of the large intestine. (BRENDA Tissue and Enzyme Source Ontology, BTO_0000586)

Genes (284):
GTF2I, PDIA3, MCM2, HSPH1, ABCC3, DYRK1B, FTH1, U2AF2, TP53I3, EIF3E, CAMLG, DCAF8, BCL2L1, KRT18, PYGB, VIRMA, CBX8, SDCCAG8, FOXH1, HSPA9, CDK5RAP3, HNRNPF, MDM4, PEDS1, PRPS1,
ANXA2, RPS29, IQGAP1, GPA33, CKB, ASPM, ZMYND11, LRPPRC, BRAF, E2F5, GUCY2C, ZG16, MAP2K2, CWC27, REG4, CARS2, MIR4315-1, SND1, PPP6R3, CDH17, GLS, RPRD1A, MYO10, RPS8, PRDX2,
PDGFRA, LRRC66, HSPA5, EI24, STARD10, RAB23, NOS2, YWHAB, WWOX, P4HB, EIF6, DNAAF5, LGALS4, RPS3, PKP3, HMOX2, PHB2, GALNT10, GADD45A, RPL3, CDX1, SMAD2, TYMS, KRT8, PTOV1,
CACYBP, CTNNB1, SLC25A3, CLNS1A, SUMO1, HAUS5, PEDS1-UBE2V1, SMU1, ASS1, RPS18P12, SRRM1, CDC25C, MBNL2, CCT7, B3GALT1, WDR77, KIF18A, TPM3, CASK, EREG, FERMT1, GADD45B, JAK1, ATAD3A, SLC11A2,
CDX2, LGALS8, PHC2, WARS1, FGFR3, SRSF1, COL3A1, ATIC, HDAC5, ANXA13, LARP4, ZNF468, AHCY, SLC39A10, TSPAN8, IFT38, HSPA8, GPRC5A, PYCR1, OCLN, EWSR1, STUB1, RAP1B, HSP90AB1, SULT1A1,
SMAD3, FOXM1, RPL9, B3GALT5, TP53I11, E2F4, UMPS, RPL13, SEL1L3, ENC1, PPP1CB, RTEL1, CD44, NIP7, UBXN11, KRT7, FAM110B, WSB2, OTUD4, SNRPA1, UBE2S, TUBB, RPS6, GTF2IRD1, UBE2K,
RPS18, IQCB1, PTGES, CAD, GADD45G, KRAS, RPL24, GSTP1, RNF43, QDPR, GADD45GIP1, EIF3K, PSMB6, CHORDC1, ALDOA, CLDN7, RAN, UBE2V2, PPP1CA, THRAP3, AXL, GOSR1, ST3GAL4, CLIC5, LPAR2,
INO80B, NDUFB9, DSG2, MTDH, CMPK1, ABCB5, CHEK2, PTK7, ADGRE5, FKBP2, DEAF1, ISX, CTNNA1, G3BP2, MAP4, PGK1, CFLAR, PYCR2, HNRNPDL, CXCL17, EEF1A1, FERMT2, RPS15A, VTA1, NOXA1,
NPM1, RAB21, PRRC2C, PARP1, LITAF, SRRM2, PABPC1, SYMPK, CUL3, ATP5F1A, ATXN2L, SSR2, TDRD6, ATP8B1, SLC35A3, COPZ1, ENO1, BTF3, GAPDH, ANXA3, GOLGA2, G3BP1, RNASEL, ENTR1, ASMTL,
RMC1, RNGTT, MACC1, GNB3, ALDH1L1, MIR4315-2, PTBP1, MYH14, EEF1D, DUSP18, RAB19, RUVBL1, PEX19, U2AF1L4, ALAS1, AK2, CTSZ, CEACAM1, CNDP2, TPI1, PPP1CC, PRRC2B, EPCAM, LARP1, IGF2BP2,
CCKBR, ABCE1, YWHAG, DDOST, NAPEPLD, ITPA, TGM2, BCLAF1, ALDH9A1, ADGRG1, ATP7A, RUVBL2, NOTUM, TSHZ1, PDE5A, NCF2, CAPRIN1, RPS20, HNRNPA0, NEMF, RAB22A, NR4A1, CALR, CLCN3, SRP14,
HSPD1, IL37, MRPL49, ANXA7, CDC20, MIS18BP1, FURIN, KCTD5, USH1C
